Organism: Homo sapiens
Source: Harmonizome dataset CCLE Cell Line Gene Expression Profiles
Set type: cell line
Association: gene-cell line associations by differential expression of gene across cell lines
Measurement: gene expression by microarray

High expression (212):
PCP4L1, CDC73, CAB39, CPD, SLC9D1, HLA-G, COX8C, GJA8, MORF4L2, SOAT1, TDRD9, LOC728485, PRKAA1, CUL4A, AQR, FAM199X, YIPF4, NPEPPS, RACGAP1, NUP155, WFDC3, SOX21, FAM228A, ZNF718, NSUN2,
UBA6, BRIX1, CDA, ALG10, PTH2R, SSX5, PTBP3, FLJ35816, CCT5, RP1, MOB1A, DNAJC21, OCIAD2, TMPRSS11E, TOP2A, LOC100507140, TOR1AIP1, NF1, MEIOC, ZNF883, BRAF, DROSHA, ATP8B3, LOC100631378, DCAF17,
NPAP1, LMBRD2, CCDC127, TARS1, STK24, ACVR1C, RNF212, OSBPL9, NSRP1, GUF1, ZBTB35, CLCA3P, PPP4R3B, YWHAZ, TAOK1, TRMT2B, RALGPS2, CEP350, SHOC1, PSMD10, GOLPH3, UBQLN1, NCBP1, ZNF876P, FLJ23867,
CTBP1, TMEM33, IPO5, TRIP13, BSPRY, FTCD, TM9SF2, FHIP1A, PKN2, TACC3, RIMOC1, UCHL5, GUSBP1, LOC375196, DPY19L4, ARL5B, TMOD3, NME7, ZNF114, RESF1, LOC100379224, MAEA, C3orf49, LRRN1, C5orf34,
C5orf22, SAP25, ARL6IP1, MRPL19, IPO8, ANP32E, CENPL, LRIF1, SSB, TMEM267, TRIP12, PSMD5, NICOL1, PPP1R12A, RBM41, ACLY, ATG16L1, JCAD, CARNMT1, BRDT, LRRC40, TBC1D8B, EFCAB14, PGM2, PSMD11,
ANKRD13C, MCMDC2, TTLL11, IL1RAPL1, SLC71A2, HECW1-IT1, DRC10, GAN, CDC27, NCKAP1, KRTAP4-1, MRPL36, WDR44, ZNF556, BPNT2, ZFR2, PITX2, TMEM156, LIFR, SLC30A6, EPHA1, ABTB3, H1-1, SLCO6A1, NFXL1,
DDX43, TFDP1, COX6B2, SOX30, AK1, KPNB1, SPTLC1, CEP72, TUBGCP3, SF3B6, RAD1, UBA3, RICTOR, TEX30, EFNB2, PRKAR1A, ZNF770, IL13RA1, LDHC, CKAP2, TRMT1L, ERO1A, IFNA1, TEFM, ZNF208,
SFR1, MED14, NELFA, USP24, IFNA8, DDX52, CRLF3, TSPAN6, GSTCD, ZNF560, ITCH, ERGIC2, LINC00460, STAT4, LINC00293, TMEM170A, LRRC3B, ACP6, BMAL2, RAB14, TRIO, PIGA, LIMK1, GAK, SPATA4,
IRGM, LOC400692, PCDHGA1, GOLM1, NAA35, DNAJC3, CHST4, ZNF880, UBAC2, LOC100499194, BLTP2, DNAJC10

Low expression (137):
MBOAT7, INMT, FTSJ1, UBE3A, ZFYVE26, RNF187, PRPF18, FAM193B, AP4M1, TTI2, GMEB2, CLN8, LIPT1, RUSF1, ERICH1, NKAPL, ZNF133, BIN3, PCED1A, KPNA2, TOE1, ZNF584, SNX5, RCBTB2, RAB22A,
DET1, KCNC4, LINC00421, NAA20, SBNO1, SMIM26, LOC100506302, DMAC2L, COQ6, LOC100133461, ARV1, ARFRP1, PAK5, HK3, LRRC75A, LENG8, DYRK4, FBXL9P, RBM26-AS1, TYW3, FBXO25, LCN15, EDN3, CLUL1, PIK3R4,
C12orf57, MAN2C1, POU4F2, SIDT2, RTF2, LOC284648, LOC153684, XRN2, DNPH1, KIZ, RNF114, SNRPB2, CHURC1, ELP3, SIAE, USP30, VAPB, SGF29, ATP2A1, ZNF596, LGR6, DCTN6, TRPT1, IFNAR2, KRT40,
KHK, FBXL6, TPP1, IKZF3, GDNF, FAM43B, HS3ST2, PAN2, BRF2, ASTE1, RAB24, ZFYVE1, MGME1, ZNF366, ACMSD, NUBP2, ASH2L, PLPP5, CMTR1, OR2J2, ADGB, MAN2B1, ZNF80, TRIML1, PTPN5,
CYP4F8, AIP, MUM1, FAM114A2, BBS1, USE1, RRAGB, SLC26A4, APBB3, TSHZ1, FBXW4, SFI1, C4orf54, SYCP1, KMT5B, FANCE, SCMH1, SLC23A2, CSNK1D, FRY-AS1, BMPER, BMP8A, ZSCAN21, DYDC2, LTB4R2,
TNKS, NUDCD3, DIS3, PYCR2, GNAT2, LOC100506851, CDR1, SARAF, LRRC23, PET117, RNASEH1, PDE6H

Gene set: NCIH2009
